Organism: Homo sapiens
Source: Enrichr library Enrichr Users Contributed Lists 2020
Set type: gene lists contributed by users
Resource: https://maayanlab.cloud/Enrichr

Genes (1211):
A4GNT, AADAC, AAK1, ABCA1, ABCA3, ABCA6, ABCA9, ABCC8, ABCF2, ABCF2-H2BK1, ABHD15, ABHD16A, ABI3BP, ABL1, ABO, ACE, ACOT11, ACSF2, ACSL5, ACSM5, ACTR1B, ACYP2, ADAM11, ADAM15, ADAM8,
ADAMTS14, ADAMTS8, ADAMTSL3, ADAT3, ADCY1, ADCY6, ADCY9, ADD1, ADNP2, AEN, AFAP1, AGAP1, AGBL3, AGBL5, AGXT2, AHRR, AHSG, AKR7A2, AKR7A3, AKR7L, AKT1, ALDH18A1, ALDH5A1, ALOX15B, ALS2,
ALX4, AMOTL1, ANAPC2, ANGPTL4, ANK3, ANKLE1, ANKRD11, ANKRD12, ANKRD16, ANKRD24, ANKRD27, ANKS3, ANO2, AP1M2, AP2B1, APOA5, APOB, APOBR, APOE, AQP3, ARHGAP17, ARHGAP27, ARHGAP30, ARHGEF17, ARMC9,
ARRDC4, ART5, ASB16, ASB8, ASNSD1, ATAD5, ATG14, ATG16L1, ATL2, ATM, ATP11A, ATP4A, ATP6V0A2, ATP7B, ATP9B, ATR, ATRN, AXDND1, B4GALT1, B4GALT2, B4GALT4, BACE1, BAG3, BAIAP3, BAZ2B,
BCKDK, BCL2A1, BCL7A, BCL9L, BFSP1, BIN2, BIN3, BIRC7, BOC, BPIFB1, BRD2, BSCL2, BSND, BST1, BTNL2, BUD13, C1QTNF2, C1QTNF9, C1QTNF9B, C6, CAB39L, CABLES2, CACNA1H, CACNA1S, CACNA2D4,
CADPS2, CAMLG, CAMTA1, CAMTA2, CAPN1, CAPN11, CAPN9, CARD14, CARD9, CCDC110, CCDC15, CCDC169-SOHLH2, CCDC18, CCDC69, CCHCR1, CCIN, CCL8, CCP110, CD101, CD164L2, CD209, CD37, CD6, CD79B, CDC42BPA,
CDC50B, CDCA2, CDH17, CDH23, CDH7, CDKL1, CDX1, CEACAM20, CEACAM21, CEBPZ, CEL, CELA1, CELSR3, CENPQ, CEP152, CEP164, CEP192, CEP89, CERS1, CFB, CGB1, CGB2, CGB3, CGB5, CGB7,
CGB8, CHAD, CHIA, CHMP4C, CHPF, CHPF2, CHPT1, CHRNB1, CHRNB4, CIMAP1A, CKAP2L, CLCA2, CLCN1, CLCN7, CLCNKA, CLCNKB, CLEC4A, CLEC4D, CLIP1, CLSTN1, CLSTN3, CMAS, CMYA5, CNDP1, CNNM1,
CNNM2, CNST, CNTRL, COBL, COG3, COG4, COG8, COL18A1, COL19A1, COL1A1, COL24A1, COL2A1, COL5A2, COL6A2, COL6A6, COL9A3, COPE, COQ5, CPA5, CPAP, CRISPLD2, CRYAA, CRYBA1, CSF1R, CSH1,
CSH2, CSHL1, CSMD2, CSTA, CTBP2, CTCFL, CTNS, CTSB, CTU2, CUBN, CUL7, CX3CR1, CXCR5, CYB5A, CYLC2, CYP17A1, CYP21A1P, CYP21A2, CYTL1, DACT2, DAPK2, DAZAP2, DBR1, DCBLD2, DCDC2,
DCHS1, DCUN1D1, DDR2, DDX27, DDX39B, DDX55, DEGS2, DEPDC7, DGKD, DGKQ, DHDDS, DHDH, DHODH, DHRS3, DHX38, DIP2A, DIRAS1, DIS3L, DISP1, DISP2, DKKL1, DLG1, DLGAP5, DMGDH, DMWD,
DMXL2, DNAH11, DNAH17, DNAH8, DNHD1, DNMT1, DOC2A, DOCK2, DOCK4, DOCK8, DOT1L, DPAGT1, DPP7, DSG1, DTX3L, DUSP13B, DYNC2H1, ECHS1, EFNA3, EFTUD2, EHMT2, ELOVL2, ELOVL5, EME1, EME2,
EML3, ENPP7, ENTPD2, ENTPD6, EPB41L4A, EPHA1, EPHA5, EPS8L2, ERAP1, ERN1, ETAA1, ETFDH, EXD2, EXOC6, EXOSC7, F7, FAIM, FAM110D, FAM114A1, FAM135A, FAM149A, FAM151A, FAM151B, FAM161A, FAM178B,
FAM47E, FAM47E-STBD1, FANCA, FANCM, FASN, FAT2, FBRSL1, FBXL16, FBXL19, FBXL5, FBXO25, FBXO34, FBXO6, FCGR2A, FCGR3A, FCGR3B, FCHO2, FCHSD1, FDFT1, FGFRL1, FHAD1, FHDC1, FHL5, FKBP15, FLT3,
FMN1, FMN2, FMO3, FOXA3, FOXD4, FOXD4L1, FOXD4L3, FOXD4L4, FOXD4L5, FOXD4L6, FOXJ2, FOXM1, FPR1, FRA10AC1, FREM1, FSD2, FSIP1, FUS, FUT8, FXYD3, GABRR1, GAK, GALC, GALNT6, GALT,
GAS2L2, GAS2L3, GATC, GBP1, GBP2, GBP3, GBP4, GBP7, GDAP1, GDF1, GEM, GEMIN4, GFPT2, GGA3, GGT7, GH1, GH2, GIGYF1, GIN1, GIPC3, GIT1, GLT1D1, GLYATL3, GNAT2, GNRHR,
GOT2, GPI, GPR108, GPR18, GPR61, GPX7, GRHL2, GRID2IP, GRIN3B, GTF3C2, GTPBP2, GTPBP4, GUCA1B, HADHB, HAO2, HAP1, HCAR2, HCAR3, HDAC3, HDC, HDHD3, HEATR3, HEMK1, HIF3A, HIGD1B,
HIGD1C, HIP1R, HLA-DQA1, HLA-DQA2, HLA-DRB1, HLA-DRB3, HLA-DRB4, HLA-DRB5, HMGXB3, HNF1A, HOMER3, HP, HPR, HPS6, HRG, HS3ST6, HSD3B7, HSPA1A, HSPA1B, HSPA1L, HSPG2, HUS1, HYLS1, IDUA, IFIT2,
IGF2R, IGFALS, IL17RB, IL1A, IL2, IL20RA, IL27RA, IL33, IL34, IL36A, IL38, INF2, INHA, INPP4A, IPO13, IQCE, IQCK, IRF2BP2, ISG15, ITGA1, ITGA2B, ITGA6, ITGAE, ITGAL, ITGAM,
ITGB1, ITGB4, ITPA, ITPR2, ITPR3, JMY, KANK3, KBTBD12, KCNA4, KCNAB1, KCNF1, KCNH2, KCNJ5, KCNK10, KCNK15, KCNK16, KCNMB3, KCNQ5, KDM4B, KDM6B, KIAA0408, KIF18B, KIF1C, KIF21B, KIF27,
KIF2B, KLB, KLC2, KLHDC7A, KLHDC9, KLHL29, KLHL36, KLK1, KLRC4-KLRK1, KLRK1, KNTC1, KPNA7, KRI1, KRT12, KRT2, KRT28, KRT32, KRT35, KRT5, KRT76, KRTAP10-1, KRTAP10-10, KRTAP10-11, KRTAP10-12, KRTAP10-2,
KRTAP10-3, KRTAP10-4, KRTAP10-5, KRTAP10-6, KRTAP10-8, KRTAP10-9, KRTAP12-2, KRTAP12-3, L2HGDH, LACC1, LACTB, LAMA1, LAMB1, LAMC2, LCT, LDLR, LENG1, LGALS3, LGR6, LHB, LIMS2, LIN9, LIPI, LMNB1, LMO7,
LNPEP, LPCAT1, LRCH4, LRP2, LRP6, LRRC27, LRRIQ1, LRRK1, LRRN2, LTB4R, LTBP1, LTBP4, LTBR, LUZP1, LY6G5C, LY75, LY75-CD302, LYVE1, LYZ, LYZL6, LZTS2, MACF1, MAGI3, MAK16, MAP1S,
MAP4K4, MAP4K5, MAP7, MAP9, MAPK8IP3, MARVELD3, MAST2, MAST3, MAVS, MBIP, MCAM, MCC, MDN1, ME2, ME3, MED13, MED17, MEFV, MEGF6, MEPCE, MET, METRNL, METTL13, METTL3, METTL8,
MFSD6, MGAT5B, MICA, MICALL2, MICB, MIIP, MKRN1, MKRN4P, MLX, MMP14, MMP15, MMP25, MNDA, MON1B, MPDU1, MPHOSPH9, MRPL23, MRPL43, MRPL52, MRPL9, MRPS7, MSH3, MTMR11, MTMR9, MUC16,
MUC5B, MYH14, MYH15, MYH2, MYL10, MYO10, MYO15A, MYO18A, MYO1G, MYO1H, MYO7B, MYOM3, MYPN, MYRIP, NALCN, NAP1L1, NASP, NCAN, NCAPG, NCOA3, NCOA6, NDUFA10, NDUFAF1, NDUFS2, NDUFS4,
NDUFV3, NEBL, NEIL2, NEURL1B, NFKBIL1, NGEF, NHSL3, NIP7, NKAIN4, NKPD1, NLGN2, NLRC5, NLRP12, NLRP2, NLRP3, NLRP5, NLRP7, NLRX1, NOB1, NOBOX, NOD2, NOL10, NOP56, NOTCH4, NPAS1,
NPHP4, NPTX1, NQO2, NR4A1, NRAP, NRXN2, NSFL1C, NSRP1, NSUN2, NT5C2, NUAK1, NUB1, NUBP2, NUDT19, NUMBL, NUP85, NYAP1, OBSL1, ODF2L, OGFR, OPN1SW, OPRD1, OPRK1, OR10A2, OR10A4,
OR10A5, OR10AD1, OR10G4, OR10G8, OR10G9, OR10H1, OR10H2, OR10H3, OR10H4, OR10H5, OR10Q1, OR13J1, OR1A1, OR1A2, OR1I1, OR2AG1, OR2AG2, OR2C1, OR2D2, OR4A15, OR4C15, OR51B2, OR51B4, OR51B6, OR51F1,
OR52L1, OR52L2P, OR5AS1, OR5D18, OR5I1, OR5M11, OR5M9, OR5T2, OR5W2, OR6B2, OR7A2P, OR7E24, OR8D4, OR8J2, OR8J3, OR8K1, OR8U8, OSBPL11, OSGEP, OTOP1, OTOP3, OVCH2, OVGP1, P2RX7, PARP10,
PARP9, PAX3, PCDH15, PCDHA1, PCDHA2, PCDHA3, PCDHA4, PCDHA5, PCDHA6, PCDHA7, PCDHA8, PCDHA9, PCDHB13, PCDHB14, PCDHB15, PCDHB16, PCDHB6, PCDHB7, PCDHB8, PCDHGA1, PCDHGA10, PCDHGA11, PCDHGA12, PCDHGA2, PCDHGA3,
PCDHGA4, PCDHGA5, PCDHGA6, PCDHGA7, PCDHGA8, PCDHGA9, PCDHGB1, PCDHGB2, PCDHGB4, PCDHGB5, PCDHGB6, PCDHGB7, PCDHGB8P, PCDHGC3, PCNT, PCYOX1, PCYOX1L, PDE1C, PDE2A, PDF, PDIA2, PDLIM5, PDZD2, PEBP4, PFKM,
PHLDB2, PHLDB3, PHRF1, PI16, PIEZO1, PIEZO2, PIGC, PIGQ, PIGZ, PIK3CD, PIK3R2, PINK1, PINX1, PKD1L1, PKD1L3, PKHD1, PKN1, PLAT, PLCB2, PLD1, PLD2, PLEK, PLEKHA6, PLEKHA8, PLEKHA8P1,
PLEKHG4, PLIN3, PLIN4, PLS1, PLXNA1, PM20D1, PMF1, PMF1-BGLAP, PMFBP1, PNMA2, POLR1E, POLR2A, POLR3B, POU5F1, POU5F1B, PPAN, PPAN-P2RY11, PPAT, PPIP5K2, PPOX, PPP1R12C, PPP1R26, PPP5C, PPT2, PRDM14,
PRDM8, PROKR2, PRR14, PRR15, PRRC2A, PRRC2C, PRSS36, PRSS53, PSD, PSMB10, PSMC5, PSMD13, PSORS1C2, PTGES2, PTMA, PTPN1, PTPRB, PTPRF, PTPRS, PUS3, PWWP2B, PYHIN1, QTGAL, R3HDM1, RAB11FIP3,
RAB19, RAB3GAP1, RAB3IL1, RAB40C, RABEPK, RALGAPA1, RALGDS, RARRES1, RASSF9, RC3H2, RETNLB, RHCG, RIC3, RILPL1, RIN3, RIOK2, RIPK3, RNASE9, RNF111, RNF17, RNF19B, RNF207, RNF43, ROM1, ROS1,
RPA1, RPAP1, RPGRIP1, RPP21, RPTOR, RRP36, RSBN1, RSPH4A, RTEL1, RTN2, RUVBL2, RYR1, SAC3D1, SACK1B, SACS, SALL3, SAMD4A, SCAF11, SCAMP4, SCML4, SCN10A, SCNN1A, SDC1, SEC14L5, SEMA4B,
SEMA4G, SEMA6B, SEMA7A, SENP7, SERPINA9, SERPINB6, SESN1, SESN2, SETD1B, SEZ6, SEZ6L2, SFR1, SFRP4, SFTPB, SFTPC, SH2D4A, SH2D5, SH3BGR, SHBG, SHISA3, SHROOM3, SIGLEC14, SIGLEC5, SIK1, SIRPB1,
SIRPD, SIRPG, SIRT5, SIVA1, SIX5, SLC16A12, SLC17A1, SLC17A3, SLC17A4, SLC22A1, SLC22A12, SLC22A15, SLC25A12, SLC25A19, SLC25A23, SLC25A46, SLC26A1, SLC26A3, SLC27A2, SLC28A1, SLC29A4, SLC2A8, SLC35E1, SLC35G3, SLC35G4,
SLC35G5, SLC35G6, SLC41A1, SLC43A2, SLC44A2, SLC44A4, SLC4A1, SLC4A2, SLC4A3, SLC6A12, SLC7A7, SLC7A9, SLC8A3, SLC9A3, SLC9D1, SLCO1A2, SLCO1C1, SLFN14, SLMAP, SMARCA4, SMCR8, SMG6, SMTNL2, SNAP47, SNED1,
SNTB2, SNX18, SOAT2, SOHLH2, SORL1, SOX21, SPACDR, SPATA16, SPATA21, SPATA22, SPATA3, SPATS1, SPINK5, SPINK6, SPMAP2, SPNS3, SPOCK2, SPPL2B, SPSB3, SPTBN1, SPTBN5, SRD5A1, SRP72, SRSF9, SSC5D,
ST3GAL6, STARD6, STK31, STK39, STK4, STON1, STON1-GTF2A1L, STON2, STX1B, SV2C, SWT1, SYCP2, SYK, SYT2, TACC2, TAF11, TAF1A, TAGLN, TAOK2, TAP2, TAPBP, TAS1R1, TAS1R2, TBC1D10B, TBL2,
TBX2, TBX6, TCF19, TCP10L, TCP11L1, TECPR2, TEKT1, TEP1, TESK1, TET2, TEX101, TEX15, TGFB1, TGM4, THBS1, THSD7A, TJP2, TLK1, TLR5, TMC2, TMC4, TMCO6, TMED5, TMEM106C, TMEM135,
TMEM154, TMEM17, TMEM175, TMEM176B, TMEM179, TMEM232, TMEM43, TMEM44, TMEM70, TMEM82, TMEM89, TNC, TNFSF13, TNN, TNPO1, TNRC6C, TNXA, TNXB, TOMM40, TOR1AIP1, TOX4, TPBG, TPP1, TRAPPC10, TRAPPC8,
TRERF1, TRIM10, TRIM15, TRIM26, TRIM28, TRIM31, TRIM40, TRIP4, TRPC6, TRPM5, TRPM6, TRPV2, TSEN54, TSKS, TSPAN2, TSPAN9, TSPEAR, TSPYL1, TSPYL6, TTC21A, TTC9C, TTI2, TTLL5, TTLL9, TUBD1,
TUBGCP2, TULP4, TXNDC15, UBAC2, UBAP2, UBE2J1, UBE2T, UBE3B, UBOX5, UBR4, UBXN4, UCN3, UMODL1, UNC13A, UNC79, UNC93A, URB1, USHBP1, USP20, USP40, USP49, USPL1, VEZF1, VPS4A, VPS52,
VPS8, VSX1, VWA1, WDFY4, WDR24, WDR27, WDR62, WFDC10A, WFDC10B, WFDC9, WFS1, WIPF3, WNK2, WNT4, WNT9B, WRN, WWP2, XPO5, YTHDF1, ZBED5, ZBTB4, ZCCHC2, ZCWPW1, ZFP28, ZFYVE19,
ZGLP1, ZNF117, ZNF174, ZNF205, ZNF23, ZNF235, ZNF263, ZNF266, ZNF276, ZNF292, ZNF445, ZNF48, ZNF490, ZNF561, ZNF562, ZNF595, ZNF598, ZNF609, ZNF628, ZNF646, ZNF653, ZNF668, ZNF683, ZNF708, ZNF709,
ZNF716, ZNF718, ZNF726, ZNF728, ZNF732, ZNF76, ZNF768, ZNF839, ZNF90, ZNFX1, ZNRF4

Set: exon snps damage in sift or polyphen2 or eQTLs<=0.05 parkinson
